Organism: Homo sapiens
Source: miEAA, miRTarBase mature

microRNAs (24):
- hsa-miR-548x-5p
- hsa-miR-548f-5p
- hsa-miR-8066
- hsa-miR-19a-3p
- hsa-miR-6879-5p
- hsa-miR-18a-5p
- hsa-miR-548aj-5p
- hsa-miR-4436b-3p
- hsa-miR-3143
- hsa-miR-1468-3p
- hsa-miR-548g-5p
- hsa-miR-19b-3p
- hsa-miR-302c-5p
- hsa-miR-4803
- hsa-miR-199b-5p
- hsa-miR-34a-5p
- hsa-miR-199a-3p
- hsa-miR-7843-5p
- hsa-miR-199a-5p
- hsa-miR-6735-5p
- hsa-miR-548aw
- hsa-miR-4761-3p
- hsa-miR-4632-5p
- hsa-miR-3613-3p

microRNA set: CCNL1
